AHSA1
Homo sapiens, miEAA, miRTarBase mature

microRNAs (6):
- hsa-miR-193b-3p
- hsa-miR-196a-5p
- hsa-miR-214-3p
- hsa-miR-222-3p
- hsa-miR-503-5p
- hsa-miR-99b-5p
